Relations of Homo sapiens NEO1 in curated interaction databases, through Pathway Commons

NEO1 interacts with ARL14 (BioGRID) [PMID 35844135]; ATF2 (BIND) [PMID 15546613]; B3GAT1 (BioGRID) [PMID 34079125]; BMP2 (IntAct) [PMID 18335997]; CASP3 (BIND) [PMID 15258591]; CAV1 (BioGRID) [PMID 34079125]; CBLN4 (BioGRID) [PMID 33961781]; CFTR (IntAct) [PMID 36012204]; CLEC4A (BioGRID) [PMID 33961781]; CREB1 (BIND) [PMID 15688015]; CTLA4 (BioGRID) [PMID 33961781]; DNAJC5 (BioGRID) [PMID 33957083]; E2F1 (BIND) [PMID 11799066, 11799067]; E2F4 (BIND) [PMID 11799066, 11799067, 15525513, 15782160]; EBAG9 (BioGRID) [PMID 34079125]; ELAVL1 (BioGRID) [PMID 19322201]; HJV (IntAct) [PMID 18335997]; IGLL5 (BioGRID) [PMID 33961781]; JUN (BIND) [PMID 15546613, 15688015]; JUND (BIND) [PMID 15688015]; KCNK3 (IntAct) [PMID 36012204]; KRAS (IntAct/BioGRID) [PMID 30194290]; LGALS1 (BioGRID) [PMID 33961781]; MAPT (IntAct) [PMID 35063084]; MFAP5 (BioGRID) [PMID 33961781].
NEO1 interacts with MTDH (BioGRID) [PMID 22199357]; NCOR1 (BIND) [PMID 15494733]; NRAS (IntAct/BioGRID) [PMID 30194290, 30639242]; NTN1 (IntAct/DIP/HPRD) [PMID 8861902, 18719102]; NTN3 (HPRD) [PMID 10366627]; NTN4 (IntAct/DIP) [PMID 18719102]; PITPNA (HPRD) [PMID 16244667]; POLR2A (BIND) [PMID 15899964]; PPIA (BIND) [PMID 8652511]; PTK2 (BIND/BioGRID/HPRD) [PMID 15494733]; RAB5A (BioGRID) [PMID 34079125]; RAB7A (BioGRID) [PMID 34432599]; RBL2 (BIND) [PMID 15525513]; RHOB (BioGRID) [PMID 34079125]; RHOH (BioGRID) [PMID 31871319]; RHOJ (BioGRID) [PMID 31871319]; RHOQ (BioGRID) [PMID 31871319]; RHOU (BioGRID) [PMID 31871319]; RYK (BioGRID) [PMID 33961781]; STX4 (BioGRID) [PMID 34079125]; TAF1 (BIND) [PMID 15899964, 15988478]; TNF (IntAct/BioGRID) [PMID 26186194, 28514442, 33961781]; TRIM67 (BioGRID) [PMID 36215168]; TTN (IntAct/BioGRID) [PMID 23414517]; UNC5B (IntAct/DIP) [PMID 18719102].
NEO1 interacts with VIRMA (BioGRID) [PMID 29507755]; ZFPL1 (BioGRID) [PMID 34079125].